Compound: PD059222
Species: Homo sapiens
Database: Probes & Drugs

Targets (5):
- NOS2 (nitric oxide synthase 2): inhibitor
- MAPT (microtubule associated protein tau): biochemical pActivity 4.5
- NOS1 (nitric oxide synthase 1): biochemical pActivity 4.33
- MAOB (monoamine oxidase B): cellular pActivity 5.6
- NOS3 (nitric oxide synthase 3): inhibitor
